Organism: Homo sapiens
Source: ChEA3 tissue library, lymphatic
Content: genes co-expressed with the factor in samples of this tissue

Co-expressed genes (300):
CSKMT, SCAND3, NPM1P14, TRO, CDC5L, RP11-701H24.9, NDUFS7, SIAE, RABGGTB, RANBP1, DKC1, C19orf48P, TMEM107, RPL23A, FSD2, CTC1, NOP56, RBMX, TMC5, TAF1D, FBXW2, CCAR1, GNL3, COX7C, PHB2,
RACK1, UST, RNF24, SETP5, NOP58, EEF1A1P5, ZMYM2, RPL21, AAK1, SCUBE2, PRMT3, MS4A6A, ATP5MK, MIGA1, FTH1P3, FASTKD4, PGLYRP1, RP1-232L22__B.1, TEX101, TXNDC16, TLR8, TMEM170B, NIF3L1, SNHG32, UBAP2L,
EIF4A2, HPS6, TXNL4A, UBAP2, HIGD1A, EXD1, CDS2, KCTD19, IL6STP1, NR2C2, EFL1P1, C19orf44, C2orf42, C12orf57, GNRHR2, SPPL2B, RP11-514O12.4, ABC13-47656900H15.1, WBP1, BLTP3A, CTD-2554C21.1, FCGR2A, RP11-212P7.1, OTUD6A, MAGED4,
ST8SIA4, RP11-47G11.2, TM2D1, TRIM25, EXTL3, CLEC4E, MTO1, B9D1, AC006070.12, RP11-218D6.3, AC010518.3, RP5-866L20.2, RP5-905H7.4, RP11-809F4.4, COX5BP8, CTC-457E21.7, AC004866.3, CTB-60E11.12, RP11-370P15.1, RP11-356K22.1, CRIPTOP1, RP11-379I19.2, GRPEL2P1, RP11-651H2.1, TIMM9P3,
AC005794.1, AC009237.6, IGKV2-38, IGHVIII-82, RPL35AP4, GNG5P1, RP11-415H23.4, CYCSP27, OFD1P3Y, RP11-760D2.9, RP11-19P22.2, SEPTIN2P1, PRRC2CP1, FAM90A21P, RP11-2P2.1, RP11-50O21.1, RP11-536C10.22, RP11-75N20.2, OR7A18P, RP11-552J9.14, IGLVIV-53, AC007064.22, RP6-14C6.3, RP11-16O13.1, YWHAEP4,
BUD31P1, CTD-2526L21.2, RP11-196I18.2, MRPS16P3, RP11-449I17.9, AC013442.1, RP11-393M18.5, SPTLC1P3, RP11-208C17.4, RP11-536P16.8, NAP1L4P2, AC073143.1, RP11-656A10.1, RP11-557B9.1, OR13Z1P, RP11-716D19.1, SRIP2, CTD-2526A2.6, AC010095.6, AF254982.2, RP11-1J4.1, RP11-272M24.2, TSEN15P3, RP13-362E11.3, RP11-26F2.2,
AP006288.1, RPP40P1, H2ACP1, PNPLA4P1, IGKV3-34, KRTAP2-4, OR8L1P, RP11-397D21.1, RP1-90J20.14, RP11-221H10.1, UBA52P9, MTHFD2P2, RP11-32D4.1, RP11-132E11.3, RP11-241N4.2, RPS14P7, SLC25A18P1, UBE2V1P4, TUBB4BP1, CRYGGP, UBL5P1, AC073465.2, DLGAP5P1, RP11-23B5.2, RP11-56O18.1,
RP11-726G23.6, RP4-724P12.2, TRAPPC2P7, MARK2P14, AC006335.10, DNAJC19P3, OR2G1P, RP11-726G23.8, AC073987.2, RP11-13L2.1, RP11-359P18.6, RP11-441G8.1, AC009491.2, AC063976.2, AP000244.11, IGHVIII-5-1, IGLVI-42, RP1-91N13.1, RP11-21I4.4, RP11-341A22.1, RP11-97I14.1, RP11-989E6.1, TRIM60P3Y, USP9YP25, ZNF736P3Y,
AC009965.1, OR4U1P, SOCS2P1, RP11-1079J22.1, RP11-313I2.6, AC137675.1, CLPTM1LP1, DASS-23B5.2, HCG19P, OR4R2P, TRIM60P8Y, YWHAEP2, ZNF970P, AC007967.4, AC010468.3, AC127391.3, RP11-12K11.1, RP11-143N13.4, RP11-27G13.4, RP11-453N3.1, RP11-626K17.2, RP11-429G17.2, AC133104.2, CDY14P, CDY23P,
RP11-163I18.2, RP11-776A13.4, RP11-811J10.1, RP11-814M22.2, SYF2P1, USP9YP29, LL0XNC01-177E8.2, RP3-437C15.2, RP3-461P17.6, MRPS17P3, B4GALNT2P1, CYP3A54P, RP11-2G1.3, RP11-432M8.15, RP3-393B19.1, USP9YP12, AC005626.3, RP11-213L8.1, PIGPP2, RP11-639F1.1, RP11-137F15.1, KRT18P53, KRTAP19-10P, MRPS35P2, PRAMEF26,
TRIM60P9Y, CTB-147N14.7, SURF6P1, CTA-415G2.2, RP11-197O8.1, RP11-407A16.8, RP11-408E5.8, RP5-824H1.1, RP5-891H21.1, CDY12P, CDY13P, CTD-2533K21.1, GS1-345D13.1, OR2B4P, OR4X7P, PLA2G12AP2, RBMY2UP, RP11-137D19.1, RP11-339A11.3, RP11-567B20.1, RP11-810F22.1, RP11-813B8.2, SNX3P1Y, RPL23AP76, RP1-90J20.10,
RP11-436P7.1, AC007115.3, AP000351.4, AP000403.3, BUB1P1, CTD-2335L22.6, CTD-3093M3.1, CYCSP8, OR12D2, PPP1R1AP2, RAB9AP2, RBMY1KP, RP11-109F19.1, RP11-110F24.1, RP11-164N20.2, RP11-167H9.1, RP11-168J5.2, RP11-193H5.9, RP11-309H21.4, RP11-373F14.1, RP11-413N13.1, RP11-443C10.3, RP11-450H5.3, RP11-485B17.12, RP11-507A3.1

Transcription factor: HES7 (hes family bHLH transcription factor 7)
